Attention Deficit and Disruptive Behavior Disorders
Xenopus laevis, Alliance of Genome Resources disease annotations

Includes two similar disorders: oppositional defiant disorder and CONDUCT DISORDERS. Symptoms occurring in children with these disorders include: defiance of authority figures, angry outbursts, and other antisocial behaviors.

Identifier: DOID:9009161
Synonyms: Disruptive Behavior Disorder
Parent terms: is a specific developmental disorder; is a Neurodevelopmental Disorders
Child terms with annotated genes: attention deficit hyperactivity disorder (53); conduct disorder (7); Epilepsy, X-linked, with or without impaired intellectual development and dysmorphic features (2)
Evidence codes: IEA electronic annotation

Associated genes (1):
- ar.L (androgen receptor L homeolog): implicated via orthology, IEA based on AR (Hsa)

Further genes annotated to more specific terms (54):
cdh2.S tph1.L slc6a4.S drd5.L drd4.S dcdc2.L foxp2.S bace1.S app.L app.S comt.L mmp9.S drd4.L acp1.S dock3.S foxp2.L tph2.S dock3.L thrb.L hmgcr.S htr1b.L slc6a4l.L syn1.L mthfr.S slc6a4.L
mmp9.2.S adra2a.L comt.S gnb5.L dbh.L syn1.S git1.L baiap2.S drd5.S cdh2.L git1.S grm8l.S slc6a4l.S mthfr.L hmgcr.L dbh.S acp1.L thrb.S tph2.L gnb5.S bace1.L mmp9.2.L dcdc2.S slc6a3.S htr1b.S
baiap2.L ust.S adra2a.S comt.2.S
